testosterone
Homo sapiens, DSigDB

Evidence: approved drug, PubChem bioassay activity

Targets (15):
- ESR1 (estrogen receptor 1): Potency 0.0215 uM; Potency 6.8701 uM; Ratio Potency (uM) 10.4746 uM; Potency 12.5893 uM
- NFE2L2 (NFE2 like bZIP transcription factor 2): Ratio Potency (uM) 21.5356 uM
- CYP2C19 (cytochrome P450 family 2 subfamily C member 19)
- SHBG (sex hormone binding globulin): Kd 0.000631 uM; IC50 0.014 uM
- RXRA (retinoid X receptor alpha): Potency 12.5893 uM
- NR3C1 (nuclear receptor subfamily 3 group C member 1): Potency 2.4376 uM; IC50 3.206 uM; Potency 7.0795 uM
- GPBAR1 (G protein-coupled bile acid receptor 1): EC50 18.3 uM
- CYP19A1 (cytochrome P450 family 19 subfamily A member 1): Km 0.13 uM; Ki 0.6 uM
- AKR1C4 (aldo-keto reductase family 1 member C4)
- RORC (RAR related orphan receptor C): Potency 26.6032 uM
- CYP1A2 (cytochrome P450 family 1 subfamily A member 2)
- AR (androgen receptor): Ratio Potency (uM) 0.0014244 uM; Potency 0.0016 uM; Potency 0.0017 uM; IC50 0.0027 uM
- TDP1 (tyrosyl-DNA phosphodiesterase 1)
- CYP3A4 (cytochrome P450 family 3 subfamily A member 4): IC50 10.0 uM; Km 20.5 uM
- CYP2D6 (cytochrome P450 family 2 subfamily D member 6 (gene/pseudogene))
